Disease: metal metabolism disorder
Species: Xenopus tropicalis
Database: Alliance of Genome Resources disease annotations
Description: An inherited metabolic disorder that involves metabolic disturbances in the processing or distribution of dietary minerals.
Identifier: DOID:896
Synonyms: inborn metal metabolism disorder; Metal Metabolism, Inborn Error; Metal Metabolism, Inborn Errors
Parent terms: is a inherited metabolic disorder
Child terms with annotated genes: acrodermatitis enteropathica (1); atransferrinemia (1); primary hypomagnesemia (8); hypermanganesemia with dystonia (2); autosomal dominant hypocalcemia (4); molybdenum cofactor deficiency (4); occipital horn syndrome (2); familial periodic paralysis (9); hypophosphatasia (3); Menkes disease (4); hemochromatosis (38); pseudohypoparathyroidism (2); Wilson disease (8); Hyperzincemia and Hypercalprotectinemia (1); Familial Hypophosphatemia (7)
Evidence codes: IEA electronic annotation

Associated genes (5):
- atp7a (ATPase copper transporting alpha): implicated via orthology, IEA based on ATP7 (Dme), ATP7A (Hsa)
- atp7b (ATPase, Cu++ transporting, beta polypeptide): implicated via orthology, IEA based on ATP7 (Dme)
- dtnbp1 (dystrobrevin binding protein 1): implicated via orthology, IEA based on Dysb (Dme)
- trpm6 (transient receptor potential cation channel, subfamily M, member 6): implicated via orthology, IEA based on TRPM6 (Hsa)
- bloc1s1 (biogenesis of lysosomal organelles complex 1 subunit 1): implicated via orthology, IEA based on Blos1 (Dme)

Further genes annotated to more specific terms (87):
mhc1-uba7.6, mhc1-uba14, scnn1a, mr1l, kcnj2, mhc1-uba16.2, mhc1-uba7.2, mhc1-uda, smpd1, bmp2, mhc1-uba13.3, gphn, fxyd2, mhc1-uba4, casr, btrc, amelx, mhc1-uca, mhc1-uba2.2, bglap, LOC105945135, tf, alpi.2, stx16, fgf2,
mhc1-uba5, fam20c, cnnm2, mhc1-uba13, slc31a2, mocs1, lox, egf, fgf23, cacna1s, LOC100492409, mhc1-uaa, fgf23.2, mhc1-uba7.4, rragd, alpl, tubb1, cyp27b1, hmgcr, mhc1-uba16.3, pstpip1, scnn1b, anxa5, hamp, azgp1 (provisional),
slc39a4, slc39a14, mocs3, LOC100490728, alpi, hjv, scn4a, scnn1d, slc30a10, mhc1-uba1.2, LOC116408818, fthi, mhc1-uba13.4, cp, mhc1-uba15, cldn19, b2m, scnn1g, cldn16, alad, osgep, phex, mhc1-uba13.2, mhc1-uba16, mhc1-uba6,
tnf, slc34a3, clcn5, mhc1-uba12, alas2, mhc1-uba7.5, tfr2, pthlh, slc40a1, hmox1, mhc1-uba7.3, kcne3
